Organism: Homo sapiens
Source: Harmonizome dataset PFOCR Pathway Figure Associations 2023
Set type: pathway

Genes (7):
- APC (APC regulator of Wnt signaling pathway)
- CDH1 (cadherin 1)
- DAAM1 (dishevelled associated activator of morphogenesis 1)
- GSK3B (glycogen synthase kinase 3 beta)
- LRP5 (LDL receptor related protein 5)
- LRP6 (LDL receptor related protein 6)
- NLK (nemo like kinase)

Set: PMC2749675__F1
Scheme of the Wnt signaling pathway (Pathway Figure Optical Character Recognition, )
Study: PMC2749675
Link: https://pfocr.wikipathways.org/figures/PMC2749675__F1.html
